Organism: Xenopus tropicalis
Source: Alliance of Genome Resources disease annotations
Evidence codes: IEA electronic annotation

Associated genes (36):
- stk11 (serine/threonine kinase 11): marker via orthology, IEA based on Stk11 (Rno)
- tshr (thyroid stimulating hormone receptor): implicated via orthology, IEA based on tshr (Dre)
- ctsl (cathepsin L): marker via orthology, IEA based on Ctsl (Rno)
- cat.3 (catalase, gene 3): marker via orthology, IEA based on Cat (Rno)
- bdh1a (3-hydroxybutyrate dehydrogenase, type 1 A): marker via orthology, IEA based on Bdh1 (Rno)
- casp3.2 (caspase 3, gene 2): marker via orthology, IEA based on Casp3 (Rno)
- serpine1 (serpin peptidase inhibitor, clade E (nexin, plasminogen activator inhibitor type 1), member 1): marker via orthology, IEA based on SERPINE1 (Hsa)
- il10 (interleukin 10): marker via orthology, IEA based on Il10 (Rno)
- slc9a1 (solute carrier family 9 member 1): marker via orthology, IEA based on Slc9a1 (Rno)
- mhc2-dab (major histocompatibility complex, class II, DA beta): implicated via orthology, IEA based on HLA-DQB1 (Hsa)
- anxa1 (annexin A1 gene 1): marker via orthology, IEA based on Anxa1 (Rno)
- ucp3 (uncoupling protein 3 (mitochondrial, proton carrier)): marker via orthology, IEA based on Ucp3 (Rno)
- cs (citrate synthase): implicated via orthology, IEA based on Cs (Rno)
- ugt1a1 (UDP glucuronosyltransferase 1 family, polypeptide A1): marker via orthology, IEA based on Ugt1a1 (Rno)
- sod1 (superoxide dismutase 1): implicated via orthology, IEA based on Sod1 (Rno)
- cp (ceruloplasmin (ferroxidase)): marker via orthology, IEA based on Cp (Rno)
- gsr (glutathione reductase): marker via orthology, IEA based on Gsr (Rno)
- igf1r (insulin like growth factor 1 receptor): marker via orthology, IEA based on Igf1r (Rno)
- cab39 (calcium binding protein 39): marker via orthology, IEA based on Cab39 (Rno)
- hmox1 (heme oxygenase 1): marker via orthology, IEA based on Hmox1 (Rno)
- cat.2 (catalase, gene 2): marker via orthology, IEA based on Cat (Rno)
- cat (catalase, gene 1): marker via orthology, IEA based on Cat (Rno)
- pcsk1 (proprotein convertase subtilisin/kexin type 1): marker via orthology, IEA based on Pcsk1 (Rno)
- ppargc1a (PPARG coactivator 1 alpha): marker via orthology, IEA based on Ppargc1a (Rno)
- anxa5 (annexin A5): marker via orthology, IEA based on Anxa5 (Rno)
- anxa2 (annexin A2): marker via orthology, IEA based on Anxa2 (Rno)
- adipoq (adiponectin, C1Q and collagen domain containing): marker via orthology, IEA based on Adipoq (Rno)
- LOC116406461 (UDP-glucuronosyltransferase 1-1-like): marker via orthology, IEA based on Ugt1a1 (Rno)
- mcm7 (minichromosome maintenance complex component 7): marker via orthology, IEA based on Mcm7 (Rno)
- nr1d1 (nuclear receptor subfamily 1 group D member 1): marker via orthology, IEA based on Nr1d1 (Rno)
- anxa1.3 (annexin A1 gene 3): marker via orthology, IEA based on Anxa1 (Rno)
- XB5857568 (provisional ortholog of apolipoprotein A1): implicated via orthology, IEA based on Apoa1 (Rno)
- mthfr (methylenetetrahydrofolate reductase (NAD(P)H)): marker via orthology, IEA based on Mthfr (Rno)
- vim (vimentin): marker via orthology, IEA based on Vim (Rno)
- apoa1 (apolipoprotein A-I): implicated via orthology, IEA based on Apoa1 (Rno)
- gpx1 (glutathione peroxidase 1): implicated via orthology, IEA based on Gpx1 (Rno)

Further genes annotated to more specific terms (59):
- lta (lymphotoxin alpha)
- kif1a (kinesin family member 1A)
- LOC100497195 (selection and upkeep of intraepithelial T-cells protein 2)
- LOC101733573 (butyrophilin subfamily 3 member A2)
- igf1 (insulin like growth factor 1)
- il6 (interleukin 6)
- mhc1-uaa (major histocompatibility complex, class I, UA alpha chain)
- LOC101730710 (glutathione S-transferase P 1)
- LOC100495215 (selection and upkeep of intraepithelial T-cells protein 2-like)
- ifng (interferon gamma)
- il6r (interleukin 6 receptor)
- pparg (peroxisome proliferator activated receptor gamma)
- LOC100496716 (interleukin-18)
- LOC100485233 (putative selection and upkeep of intraepithelial T-cells protein 1 homolog)
- c4a (complement C4A (Rodgers blood group))
- LOC101731430 (selection and upkeep of intraepithelial T-cells protein 2-like)
- btn2a1 (butyrophilin subfamily 2 member A1)
- LOC100495695 (butyrophilin-like protein 8)
- itgb3 (integrin subunit beta 3)
- mhc1-uca (major histocompatibility complex, class 1, UC alpha chain)
- dnmt1 (DNA methyltransferase 1)
- thrb (thyroid hormone receptor, beta)
- cd40 (CD40 molecule, TNF receptor superfamily member 5)
- btnl8 (butyrophilin like 8)
- fkbp1b (FKBP prolyl isomerase 1B)
- adrb2 (adrenoceptor beta 2)
- LOC100494903 (intercellular adhesion molecule 5)
- LOC105945166 (selection and upkeep of intraepithelial T-cells protein 1)
- vegfb (vascular endothelial growth factor B)
- tnf (tumor necrosis factor)
- esr2 (estrogen receptor 2)
- LOC100496876 (selection and upkeep of intraepithelial T-cells protein 2)
- cd40lg (CD40 ligand (TNF superfamily, member 5, hyper-IgM syndrome))
- LOC101733514 (selection and upkeep of intraepithelial T-cells protein 1)
- LOC101733623 (selection and upkeep of intraepithelial T-cells protein 2)
- LOC100497039 (selection and upkeep of intraepithelial T-cells protein 2)
- gc (group-specific component (vitamin D binding protein))
- slc25a16 (solute carrier family 25 member 16)
- vegfa (vascular endothelial growth factor A)
- fas (Fas cell surface death receptor)
- vdr (vitamin D receptor)
- LOC100494525 (butyrophilin-like protein 10)
- ca1 (carbonic anhydrase I)
- il18 (interleukin 18 gene 1)
- LOC101733331 (butyrophilin subfamily 3 member A2)
- mhc2-daa (major histocompatibility complex, class II, DA alpha)
- ptpn22 (protein tyrosine phosphatase non-receptor type 22)
- il1b (interleukin 1 beta)
- ctla4 (cytotoxic T-lymphocyte associated protein 4)
- LOC105946938 (interleukin-1 beta-like)
- tp53 (tumor protein p53)
- LOC100490385 (glutathione S-transferase P 1)
- LOC101731445 (butyrophilin-like protein 10)
- ogg1 (8-oxoguanine DNA glycosylase)
- cyp1a1 (cytochrome P450 family 1 subfamily A member 1)
- LOC100485074 (butyrophilin subfamily 3 member A2)
- LOC100496798 (butyrophilin subfamily 1 member A1)
- LOC100494743 (intercellular adhesion molecule 5)
- tg (thyroglobulin)

Disease: hyperthyroidism
A thyroid gland disease that involves an over production of thyroid hormone.
Identifier: DOID:7998
Synonyms: hyperthyroid; overactive thyroid; primary hyperthyroidism
Parent terms: is a thyroid gland disease
Child terms with annotated genes: nonautoimmune hyperthyroidism (1); familial gestational hyperthyroidism (1); selective pituitary thyroid hormone resistance (1); Graves' disease (68); thyrotoxicosis (1)
